# Stress response: pathogen: lysozyme

Organism: Caenorhabditis elegans
Source: WormCat

Genes (4):
- lys-7 (Lysozyme-like protein 7)
- lys-8 (LYSozyme)
- lys-1 (Lysozyme-like protein 1)
- lys-5 (Lysozyme-like protein 5)
